Peroxisome Biogenesis Disorder, Complementation Group 7
Homo sapiens, Rat Genome Database disease ontology annotations

Identifier: DOID:9008179
Parent terms: is a peroxisomal biogenesis disorder
Evidence codes: IAGP association of genotype and phenotype

Genes annotated directly (1):
- PEX10 (peroxisomal biogenesis factor 10): IAGP from ClinVar PMID:10862081; IAGP from ClinVar PMID:15542397; IAGP from ClinVar PMID:17576681; 8 more
